Organism: Homo sapiens
Source: Harmonizome dataset GeneRIF Biological Term Annotations
Set type: biological term
Association: gene-biological term associations from literature-supported statements describing functions of genes
Measurement: association by literature curation

Genes (125):
ABCB1, ARHGAP26, ASXL1, BCOR, BCORL1, BMI1, CALCA, CALR, CASP3, CD14, CD19, CD33, CD34, CD47, CD52, CDKN2B, CEBPA, CSF3R, CTNNB1, CXCL12, CXCL8, CXCR4, DAPK1, DICER1, DLK1,
DNMT1, DNMT3A, DNMT3B, DROSHA, EIF4E, EPO, EZH2, FAS, FCGR3A, FGF2, FHIT, FLT3, FUT4, GATA1, GSTM1, GSTP1, GSTT1, HAMP, HFE, HIF1A, HOXD13, HRAS, ICAM1, IDH1, IDH2,
IER3, IL10, IL3RA, IL6, IRF8, ITGB1, JAK2, KLF11, KMT2A, LIG4, MCM2, MECOM, MEFV, MEG3, MIR10A, MIR10B, MIR125B1, MIR15A, MIR16-1, MIR181A1, MIR222, MLF1, MMP9, MN1, MPV17,
MVP, NGFR, NPM1, NT5C2, NUP98, P2RX7, PF4, PIK3CG, PLCB1, PPA2, PPARG, PPBP, PRAME, PRDM2, PSIP1, PTPN11, RAD51, RING1, RPL23, RPS14, RRM2B, RUNX1, SALL4, SBDS, SELL,
SETBP1, SF3B1, SFRP1, SNRPN, SPINT2, SRSF2, TERT, TET2, TGFB1, THPO, TJP1, TK2, TLR2, TNF, TP53, TP63, TP73, TRA, TRB, TWIST1, U2AF1, VEGFA, WNT1, WT1, YBX1

Gene set: mds
Myelodysplastic syndromes are a class of syndromes which involve ineffective production (or dysplasia) of the myeloid class of blood cells.. A clonal hematopoietic disorder characterized by dysplasia and ineffective hematopoiesis in one or more of the hematopoietic cell lines. The dysplasia may be accompanied by an increase in myeloblasts, but the number is less than 20%, which, according to the WHO guidelines, is the requisite threshold for the diagnosis of acute myeloid leukemia. It may occur de novo or as a result of exposure to alkylating agents and/or radiotherapy. (WHO, 2001) (Experimental Factor Ontology, EFO_0000198)
